Organism: Homo sapiens
Source: TransmiR v3, ChIP-seq

Level 1: binding at a predicted promoter (29):
- hsa-mir-33b
- hsa-mir-3661
- hsa-mir-4530
- hsa-mir-12136
- hsa-mir-6736
- hsa-let-7f-1
- hsa-mir-616
- hsa-mir-2861
- hsa-mir-4999
- hsa-mir-3198-2
- hsa-mir-30d
- hsa-mir-3960
- hsa-mir-6777
- hsa-mir-5787
- hsa-mir-22
- hsa-mir-3185
- hsa-mir-6529
- hsa-mir-6795
- hsa-mir-6721
- hsa-mir-5690
- hsa-mir-1-2
- hsa-mir-4793
- hsa-mir-133a-1
- hsa-mir-10392
- hsa-let-7d
- hsa-let-7a-1
- hsa-mir-30b
- hsa-mir-1252
- hsa-mir-640

Level 2: binding at a promoter supported by high-throughput data (58):
hsa-mir-103a-2, hsa-mir-1236, hsa-mir-1244-1, hsa-mir-1255b-2, hsa-mir-1256, hsa-mir-1273c, hsa-mir-1302-4, hsa-mir-1303, hsa-mir-182, hsa-mir-183, hsa-mir-21, hsa-mir-30c-1, hsa-mir-30e, hsa-mir-3121, hsa-mir-3138, hsa-mir-3162, hsa-mir-340, hsa-mir-3662, hsa-mir-3909, hsa-mir-3917, hsa-mir-3940, hsa-mir-4444-1, hsa-mir-4479, hsa-mir-4517, hsa-mir-4639,
hsa-mir-4642, hsa-mir-4738, hsa-mir-4745, hsa-mir-4748, hsa-mir-5088, hsa-mir-548aw, hsa-mir-548y, hsa-mir-5581, hsa-mir-5585, hsa-mir-6079, hsa-mir-638, hsa-mir-648, hsa-mir-6505, hsa-mir-6717, hsa-mir-6752, hsa-mir-6785, hsa-mir-6791, hsa-mir-6793, hsa-mir-6799, hsa-mir-6802, hsa-mir-6803, hsa-mir-6804, hsa-mir-6805, hsa-mir-6807, hsa-mir-6819,
hsa-mir-6832, hsa-mir-6833, hsa-mir-6866, hsa-mir-7-1, hsa-mir-769, hsa-mir-7705, hsa-mir-8072, hsa-mir-96

Transcription factor: MBD6 (methyl-CpG binding domain protein 6)
